Set: MPT_INCREASED_SKELETAL_TUMOR_INCIDENCE
Species: Mus musculus
Database: MSigDB 2026.2.Mm, tumour phenotype ontology
Description: greater than the expected number of neoplasms in the skeletal tissue, usually in the form of a distinct mass, in a specific population in a given time period
Exact source: MP:0010280

Members (16):
- Acvr1 (activin A receptor, type 1)
- Apc (APC, WNT signaling pathway regulator)
- Cdkn2a (cyclin dependent kinase inhibitor 2A)
- Cibar1 (CBY1 interacting BAR domain containing 1)
- Ext1 (exostosin glycosyltransferase 1)
- Mad1l1 (MAD1 mitotic arrest deficient 1-like 1)
- Msh2 (mutS homolog 2)
- Nf2 (neurofibromin 2)
- Prdx1 (peroxiredoxin 1)
- Prkar1a (protein kinase, cAMP dependent regulatory, type I, alpha)
- Ptprz1 (protein tyrosine phosphatase receptor type Z, polypeptide 1)
- Sav1 (salvador family WW domain containing 1)
- Smarca4 (SWI/SNF related, matrix associated, actin dependent regulator of chromatin, subfamily a, member 4)
- Trp53 (transformation related protein 53)
- Wif1 (Wnt inhibitory factor 1)
- Wwox (WW domain-containing oxidoreductase)
